Organism: Homo sapiens
Source: Probes & Drugs

Targets (24):
- PIK3C2A (phosphatidylinositol-4-phosphate 3-kinase catalytic subunit type 2 alpha): inhibitor; biochemical pActivity 5.78
- MAP2K2 (mitogen-activated protein kinase kinase 2): inhibitor; biochemical pActivity 5.81
- PKN2 (protein kinase N2): inhibitor; biochemical pActivity 5.72
- MAPK11 (mitogen-activated protein kinase 11): inhibitor; biochemical pActivity 5.85
- TP53RK (TP53 regulating kinase): inhibitor; biochemical pActivity 5.73
- PRKCI (protein kinase C iota): inhibitor; biochemical pActivity 5.69
- PKN3 (protein kinase N3): inhibitor; biochemical pActivity 5.68
- MARK4 (microtubule affinity regulating kinase 4): inhibitor; biochemical pActivity 5.89
- MAPKAPK2 (MAPK activated protein kinase 2): inhibitor; biochemical pActivity 6.18
- CDK6 (cyclin dependent kinase 6): inhibitor; biochemical pActivity 5.67
- AKT2 (AKT serine/threonine kinase 2): inhibitor; biochemical pActivity 5.75
- CDKL5 (cyclin dependent kinase like 5): inhibitor; biochemical pActivity 6.0
- MAP2K1 (mitogen-activated protein kinase kinase 1): inhibitor; biochemical pActivity 5.83
- HMOX2 (heme oxygenase 2): inhibitor; biochemical pActivity 5.66
- ACAD8 (acyl-CoA dehydrogenase family member 8): inhibitor; biochemical pActivity 5.76
- AKT1 (AKT serine/threonine kinase 1): inhibitor; biochemical pActivity 5.84
- CDK1 (cyclin dependent kinase 1): inhibitor; biochemical pActivity 5.73
- AKT3 (AKT serine/threonine kinase 3): inhibitor; biochemical pActivity 5.85
- STK26 (serine/threonine kinase 26): inhibitor; biochemical pActivity 5.72
- PRKAA2 (protein kinase AMP-activated catalytic subunit alpha 2): inhibitor; biochemical pActivity 5.75
- STRADA (STE20 related adaptor alpha): inhibitor; biochemical pActivity 5.74
- MAP3K11 (mitogen-activated protein kinase kinase kinase 11): inhibitor; biochemical pActivity 5.72
- RIOK2 (RIO kinase 2): inhibitor; biochemical pActivity 5.77
- MAPK14 (mitogen-activated protein kinase 14): inhibitor; biochemical pActivity 5.79; cellular pActivity 7.0

Compound: RO1151246-000
